Gene group: Suppressors of cytokine signaling (SOCS)
Species: Homo sapiens
Database: HGNC gene groups
Description: SOCS (suppressor of cytokine signaling proteins) refers to a family of genes involved in inhibiting the JAK-STAT signaling pathway.
Identifier: HGNC group 764

Members (8):
- SOCS6 (suppressor of cytokine signaling 6)
- SOCS5 (suppressor of cytokine signaling 5)
- SOCS7 (suppressor of cytokine signaling 7)
- SOCS4 (suppressor of cytokine signaling 4)
- CISH (cytokine inducible SH2 containing protein)
- SOCS1 (suppressor of cytokine signaling 1)
- SOCS3 (suppressor of cytokine signaling 3)
- SOCS2 (suppressor of cytokine signaling 2)
